Organism: Mus musculus
Source: miEAA, miRBase Seed family mature

microRNAs (1):
mmu-miR-187-3p

microRNA set: CGUGUCU
